Palmoplantar keratoderma
Homo sapiens, Human Protein Atlas

Genes (40):
AAGAB, AQP5, CAST, CTSC, DSG1, DSP, GJA1, GJB2, GJB3, GJB4, GJB6, JUP, KANK2, KDSR, KRT1, KRT14, KRT16, KRT17, KRT6A, KRT6B, KRT6C, KRT83, KRT9, LORICRIN, MBTPS2,
PERP, POMP, RHBDF2, RSPO1, SASH1, SERPINB7, SLURP1, SMARCAD1, SNAP29, TAT, TRPM4, TRPV3, TUFT1, VPS33B, WNT10A
